Organism: Homo sapiens
Source: Gene Ontology annotations
Aspect: biological process
Evidence codes: IEA electronic annotation; ISS sequence or structural similarity

Genes annotated directly (1):
- SHOX2 (SHOX homeobox 2): involved in, ISS (occurs in sinoatrial node; part of sinoatrial node development); IEA

Further genes annotated to more specific terms (7):
- BMPR1A (bone morphogenetic protein receptor type 1A)
- ISL1 (ISL LIM homeobox 1)
- MAML1 (mastermind like transcriptional coactivator 1)
- MESP1 (mesoderm posterior bHLH transcription factor 1)
- TBX18 (T-box transcription factor 18)
- TBX3 (T-box transcription factor 3)
- TBX5 (T-box transcription factor 5)

GO term: cardiac pacemaker cell differentiation
The process in which a relatively unspecialized cell acquires specialized features of a pacemaker cell. Pacemaker cells are specialized cardiomyocytes that are responsible for regulating the timing of heart contractions.
Identifier: GO:0060920
Parent terms: is a cardiac muscle cell differentiation
Child terms with annotated genes: sinoatrial node cell differentiation (5); atrioventricular node cell differentiation (3); cardiac pacemaker cell development (7); cardiac pacemaker cell fate commitment (2)
